cytoplasmic pattern recognition receptor signaling pathway
Mus musculus, Gene Ontology annotations

The series of molecular signals initiated by the binding of a ligand from another organism to a cytoplasmic pattern recognition receptor (PRR). PRRs bind pathogen-associated molecular pattern (PAMPs), structures conserved among microbial species.

Identifier: GO:0002753
Synonyms: cytoplasmic pathogen receptor signaling pathway; cytoplasmic pattern recognition receptor signalling pathway; cytoplasmic PRR signaling pathway; cytosolic PAMP receptor signaling pathway; cytosolic pattern recognition receptor signaling pathway
Parent terms: is a pattern recognition receptor signaling pathway; is a intracellular receptor signaling pathway
Child terms with annotated genes: nucleotide-binding domain, leucine rich repeat containing receptor signaling pathway (17); RIG-I signaling pathway (8); MDA-5 signaling pathway (2); endolysosomal toll-like receptor signaling pathway (33); cGAS/STING signaling pathway (28); inflammasome-mediated signaling pathway (36)
Aspect: biological process
Evidence codes: IBA biological aspect of ancestor; IEA electronic annotation; IMP mutant phenotype; ISO sequence orthology; ISS sequence or structural similarity

Genes annotated directly (6):
- Traf3ip3 (TRAF3 interacting protein 3): involved in, IBA; ISO
- Rigi (RNA sensor RIG-I): acts upstream of or within, ISO | involved in, IBA; IEA; ISO
- Ddx3x (DEAD box helicase 3, X-linked): involved in, ISO
- Tifa (TRAF-interacting protein with forkhead-associated domain): involved in, ISS; IBA; IEA; ISO
- Alpk1 (alpha-kinase 1): involved in, IMP PMID:30111836; IBA; ISO
- Dhx58 (DExH-box helicase 58): involved in, ISS; IBA; IEA; ISO

Genes annotated directly: acts upstream of or within, ISO | involved in, IEA; ISO (7):
Mavs, Ipo5, Sting1, Tbk1, Trim25, Traf6, Ywhae

Genes annotated directly: acts upstream of or within, ISO (13):
Marchf5, Ptpn6, Ddx39a, Frk, Sec14l1, Zdhhc4, Ranbp2, Tax1bp1, Rnf144a, Ddx56, Itch, Cpt1a, Tarbp2

Genes annotated directly: involved in, IEA; ISO (4):
- Becn1 (beclin 1, autophagy related)
- Cgas (cyclic GMP-AMP synthase)
- Irf3 (interferon regulatory factor 3)
- Irf7 (interferon regulatory factor 7)

Further genes annotated to more specific terms (109):
Zdhhc18, Tlr8, Rnf7, Phb1, Btk, Dpp9, Nod2, Map3k7, Lats1, Lyplal1, Mapk14, Irak1, Znrf1, Tnf, Ifih1, Prkdc, Dpp8, Scimp, Zdhhc1, Steep1, Nlrp3, Mapk11, Map2k6, Oas1c, Irgm1,
Otulin, Irgm2, Zdhhc9, Tab1, Pik3ap1, Nlrp6, Xpnpep1, Akt1, Trim56, Nfkbia, Brcc3, Rnf185, Tlr7, Spsb3, Washc4, Nagk, Oas3, Ddx41, Havcr2, Irak4, Pepd, Irf2, Unc93b1, Csnk1a1, Inava,
Epg5, Tlr3, Xiap, Trim31, Lsm14a, Rnf34, Pycard, Rftn1, Rnf170, Ufl1, Oas1h, Abhd17a, Irf5, Armh3, Nlrp1a, Phb2, Map3k20, Oas1e, Map2k3, Zdhhc5, Mapk8, Rela, Oas1a, Igtp, Kcnj8,
Kat5, Aurkb, Nlrp1b, Cul5, Brcc3dc, Gkn2, Tlr9, Ticam1, Cd86, Oas1f, Ppp6c, Clpb, Rnf135, Myd88, Tlr13, Trim65, Banf1, Ripk2, Elp6, Znrf4, Ccdc92, Src, Oas1d, Irf1, Lacc1,
Trex1, Aars2, Pcbp2, Nek7, Rictor, Nr1h4, Gsdmd, Tnip2, Nod1
